# serotonin binding

Organism: Macaca mulatta
Source: Gene Ontology annotations
Aspect: molecular function
Evidence codes: IBA biological aspect of ancestor; IEA electronic annotation; ISS sequence or structural similarity

Binding to serotonin (5-hydroxytryptamine), a monoamine neurotransmitter occurring in the peripheral and central nervous systems, also having hormonal properties.

Genes annotated directly (3):
- HTR4 (5-hydroxytryptamine receptor 4): enables, IBA
- HTR1A (5-hydroxytryptamine receptor 1A): enables, IBA
- SLC6A4 (solute carrier family 6 member 4): enables, IBA; IEA; ISS

Genes annotated directly: enables, IEA (7):
HTR1B, HTR1F, HTR2B, HTR2A, HTR1E, HTR3A, HTR2C

Identifier: GO:0051378
Synonyms: 5-hydroxytryptamine binding
Parent terms: is a cation binding; is a amine binding; is a heterocyclic compound binding
